GO term: negative regulation of membrane potential
Species: Canis lupus familiaris
Database: Gene Ontology annotations
Description: Any process that stops, prevents, or reduces the frequency, rate or extent of establishment or extent of a membrane potential, the electric potential existing across any membrane arising from charges in the membrane itself and from the charges present in the media on either side of the membrane.
Identifier: GO:0045837
Synonyms: down regulation of membrane potential; down-regulation of membrane potential; downregulation of membrane potential; reduction of membrane potential
Parent terms: is a regulation of membrane potential
Child terms with annotated genes: negative regulation of mitochondrial membrane potential (2)
Aspect: biological process
Evidence codes: IEA electronic annotation

Genes annotated directly (1):
- BNIP3 (BCL2 interacting protein 3): involved in, IEA

Further genes annotated to more specific terms (2):
- PIP5KL1 (phosphatidylinositol-4-phosphate 5-kinase like 1)
- PRELID1 (PRELI domain containing 1)
